# ZNF260 (zinc finger protein 260)

Organism: Homo sapiens
Source: ChEA3 tissue library, prostate
Content: genes co-expressed with the factor in samples of this tissue

Co-expressed genes (300):
DDX6 ZNF254 ZNF148 ZNF24 GTPBP10 ZNF253 CFAP97 IREB2 ZNF146 ZNF28 MIER3 TBL1XR1 ZNF510 ZNF680 CEP70 STRBP ZNF770 PRKAA1 LUZP2 ZNF138 CHIC1 ZNF92 ICE2 CLCN3 SVIP
CMTR2 ARID2 BLTP3B NUFIP2 ELMOD2 ZBTB33 PANK3 UBE3A ZNF181 PGGT1B MATR3 ARPP19 SP3 UBXN2B RP11-255H23.2 ZNF107 ZNF736 CUL5 DCUN1D1 SEC23IP AGGF1 SLC30A9 ATP7A SHOC2 RAD17
ZFYVE16 MOB1B CD164 SLC25A30 ZNF420 LRBA DTWD2 ZBTB26 KLHL28 ZNF772 FKTN ATP11B RLIM EIF4B ZNF780A ZNF627 TRPM7 PRMT9 ZNF607 THAP5 ADAM10 ZNF100 KLHL9 DNAJB14 ZFP30
NSUN3 ZNF780B MARVELD2 FZD3 SMAD5 PPP2R5C MMP16 PIK3C2A ZNF708 ZNF678 REST RAB8B CPSF2 JADE3 CCDC117 EPM2AIP1 RAB11A ZNF714 FHIP2A AP1G1 CPNE3 ZBTB6 ZNF93 HDHD2 SNAPC3
RRM2B DBT ZNF658B USP46 ZNF582 ZNF480 PIGN ST13 ZNF252P GTF2H2C RCN2 LTN1 AP1AR ATMIN RABL3 TMEM135 HBS1L KCTD20 DENND1B SEPTIN11 ARB2A SECISBP2L CARNMT1 ZNF542P ATE1
MTX3 UFL1 BBS10 NDUFS1 ZNF682 CCNT1 CTDSPL2 UBE4A LIN7C TMEM168 EXOC5 DCP2 PHF6 TMEM144 SMCHD1 ZNF737 ZNF286A TMEM33 FAM218A MYO6 DPP8 MFAP3 PPP3CA CSMD1 SLC35A5
XIAP APPBP2 SMARCE1 USP15 CDC40 SCARB2 APH1B SP4 NETO1 RAPGEF6 MMUT ZNF610 CLPX ANKEF1 ZNF189 KLHL23 ARL5A AQR SAR1B GULP1 CCDC186 ZNF91 CAPRIN1 LARP4 RHOT1
OCLN PDHX AMD1 ZNF595 AVL9 SESN3 MINDY3 ZNF525 PTGR2 ZNF883 ZNF229 BROX GSK3B ZNF484 SHTN1 SETD7 DCTN4 POLK RBAK PTCD2 SGPP1 GUF1 HACD3 ZMYM4 ZNF717
CDK14 CTD-2331H12.8 KRABD2 PURB IPO8 TBC1D9 ZNF569 ERBIN HOOK1 ZNF664 GPAM DDX3X FNBP1L KBTBD7 STX17 C6orf120 CCNG1 BAG4 GTF2A1 MTERF1 FNIP1 SUZ12 RMND5A FRS2 ERI2
SMU1 SCAI ZBTB41 ETNK1 MED23 CDC42SE2 AKAP11 ADGRG6 ZNF507 TRIM23 APPL1 ZNF606 TSNAX TBCEL KRABD5 ZNF451 RIMOC1 RABEP1 NLN TTC21B ZNF134 IBTK NCAM2 MFN1 FAM199X
RANBP6 USP37 ZNF730 ZNF41 G3BP2 LMBRD2 ZNF561 CNOT7 RP11-288G3.4 ZNF81 RBM12B WWP1 RNF6 OSBPL8 CD2AP ZNF195 ZNF322 SPAST ZNF573 GCFC2 RAB19 RPGRIP1L CDK8 KIAA1586 PBRM1
MDM2 REEP3 TCAIM FRG1BP ZNF84 ST7 ZBTB34 BMPR2 ARMCX5 FBXO28 GABRB3 FAM114A2 UBXN7 SELENOI ZNF644 ZFP28 RBM12 RCHY1 ZNF33B SLITRK3 ZNF43 ZZZ3 IFT74 TC2N ATOSA
